Organism: Homo sapiens
Source: ChEA3, GTEx co-expression library
Content: the 300 genes whose expression follows the factor's most closely across GTEx samples

Co-expressed genes (300):
TECPR1, GP2, PNLIPRP1, CELA3A, CEL, KIRREL2, KLK1, CPA1, CPB1, PLA2G1B, CPA2, CTRL, CTRB1, PRSS3, SPINK1, SERPINI2, ERO1B, PDX1, CELA3B, SLC30A2, PRSS1, CTRB2, SCTR, LINC01829, CFTR,
IL22RA1, GPR150, EPB41L4B, GNMT, RHOXF1P1, CLPS, RBPJL, SYCN, SLC43A1, CELP, SEL1L, MNX1-AS2, LINC00339, NR5A2, SLC38A5, BNIP3, PPP2R2D, INS, ERICH5, PDIA2, CELA2A, MNX1, PSMD6, CELA2B, CTRC,
TMED11P, TPST2, SLC39A5, ARPIN, CUZD1, LHFPL5, AMY2B, ANXA4, HOMER2, FBXW12, SRPRB, ARSL, REG1A, FAM174B, GCG, ZNF33B, PRSS16, PTF1A, PRDX4, PNLIP, AQP12B, XPNPEP1, FAM3B, ALG5, LINC02532,
RNF186, SLC30A8, ERP27, GUCA1C, CDRT15P3, TC2N, SLC4A4, CLDN10, TRPV6, SRPRA, ZNF98, PDCD4, AMY2A, PKHD1, TMED6, LGR4, ENKD1, GPR119, GATM, SERP1, ANKRD62, TMEM97, COMTD1, CLPSL2, SND1,
EEF1AKMT3, PLXNA2, FKBP11, AQP8, PLPP5, EIF2AK3, KSR1, GRB10, AQP12A, MAP3K21, SLC33A1, NAA16, LMF2, AKR7A3, GLP1R, SLC16A12, PLEKHH3, ZNF710, ONECUT1, MNX1-AS1, SYBU, LINC01942, NEURL3, OR6T1, GRPR,
SMPDL3B, TPRN, SH3YL1, SHC2, TBC1D30, OR6M1, TAS2R41, SEC61B, LINC01238, OR4D5, LINC01625, SPSB4, NLE1, KCNK16, LINC01237, DAP, EIF4EBP1, PSEN2, INSR, SERPINA4, SEC63, G6PC2, TM7SF3, ICA1, POLR1D,
TIMCC, DCDC2, TMEM52, RASEF, RPH3AL, LINC01143, LINC02347, REG1B, UBA5, CATSPERB, SNHG8, OR10G4, PGGHG, XBP1, KIAA1549, HM13, RRBP1, UBE2R2-AS1, NPHS1, INTS10, BCAT1, P4HB, VPS51, BICDL2, CHST4,
ERN1, BACE1, ARHGEF38, SYVN1, SSR2, PIKFYVE, OR8D4, PYCR1, TRHDE, SPCS3, HSD17B8, FAIM, KCTD14, PAFAH2, GCAT, TAF1D, FSCN2, CRACR2B, SPAG4, ODR4, MAN1A2, VAV2, RFC1, ZNF706, GMNN,
REG3G, NOB1, CMTM8, MKNK1, ALG2, FOXA3, SIDT2, MPV17L, BET1L, CFTR-AS1, NOMO1, PABPC4, SHISAL2B, IFT20, PLPP6, PEX6, APPL1, DNAJB9, DHRS12, N4BP2, IFRD1, FBXL8, ZSCAN2, SSR4, ARFGAP3,
ELAPOR1, GSTA2, TEX11, MGAT4A, PACSIN2, FAAH2, FKBP9P1, LINC00671, NUDT9, LARP1B, EGF, TMED2, SLC38A10, PGCKA1, LINC00543, RPL36AL, LNX2, TMEM258, SLC25A45, PGM3, ARSD, FOXA2, NOA1, TMED9, HERPUD1,
ZBTB42, IMPA2, GPT2, TP53INP1, COPZ1, SEC61A1, OR10G6, PPY2P, FNDC3A, KIF12, SNHG7, IGBP1, SUCO, EDEM3, LFNG, SSR3, PDCD2, TMEM51, SLC35G1, GAS5, CBS, TMEM51-AS1, TTC17, TMEM39A, DNAJC1,
ANAPC5, AZIN1, TDH, QTRT1, ZFPM1, ZNF524, RBP1, WDR13, PCDHA4, SRM, TMEM125, CLPSL1, NUCB2, DMBT1L1, JADE1, PRR15L, DNAJC3, GPHA2, SLC3A1, LRRC59, EEF1B2, DERL2, PGAP6, FANCF, GTF2E2

Transcription factor: BHLHA15 (basic helix-loop-helix family member a15)
